Organism: Rattus norvegicus
Source: Gene Ontology annotations
Aspect: cellular component
Evidence codes: IBA biological aspect of ancestor; IEA electronic annotation; ISO sequence orthology

Genes annotated directly (5):
- Rad17: part of, IEA; IBA; ISO
- Rfc2 (replication factor C subunit 2): part of, IEA; ISO
- Rfc3 (replication factor C subunit 3): part of, ISO
- Rfc4 (replication factor C subunit 4): part of, IEA; ISO
- Rfc5 (replication factor C subunit 5): part of, IEA; ISO

GO term: Rad17 RFC-like complex
A pentameric protein complex related to replication factor C, which loads a trimeric complex of checkpoint proteins (known as the checkpoint clamp or 9-1-1 complex) onto DNA at damage sites; functions in DNA damage cell cycle checkpoints. In Schizosaccharomyces pombe the subunits are known as Rad17, Rfc2, Rfc3, Rfc4, and Rfc5, while in Saccharomyces cerevisiae the subunits are known as Rad24p, Rfc2p, Rfc3p, Rfc4p, and Rfc5p.
Identifier: GO:0031389
Synonyms: Rad17-RFC; Rad17-RLC; Rad24p RFC-like complex; RFC (Rad17)
Parent terms: is a protein-containing complex; part of chromosome
